Set: PMC5689704 F5
Species: Homo sapiens
Database: Enrichr library PFOCR Pathways 2023
Study: PMC5689704
Set type: genes read from a pathway figure of a published paper
Resource: https://pfocr.wikipathways.org/

Genes (27):
AFP, AMOT, APC, AREG, AXIN2, BIRC2, BIRC5, CCN2, FGF1, GLI2, GSK3B, ID1, ID2, ITGB2, LATS1, LATS2, MST1, MYC, NKD1, PATJ, RASSF6, SMAD2, SMAD3, SMAD4, SMAD7,
SOX2, TAFAZZIN
